Gene set: KIF20A
Species: Homo sapiens
Database: Harmonizome dataset Pathway Commons Protein-Protein Interactions
Description: kinesin family member 20A.  (NCBI Entrez Gene Database, 10112)
Link: http://www.ncbi.nlm.nih.gov/gene/10112
Set type: interacting protein
Association: protein-protein associations from low-throughput or high-throughput protein-protein interaction data
Measurement: association by data aggregation

Genes (52):
- AHSG (alpha 2-HS glycoprotein)
- ANAPC1 (anaphase promoting complex subunit 1)
- ANAPC4 (anaphase promoting complex subunit 4)
- ANAPC5 (anaphase promoting complex subunit 5)
- ANAPC7 (anaphase promoting complex subunit 7)
- AURKB (aurora kinase B)
- BCLAF1 (BCL2 associated transcription factor 1)
- BIRC5 (baculoviral IAP repeat containing 5)
- BUB1B (BUB1 mitotic checkpoint serine/threonine kinase B)
- C1orf52 (chromosome 1 open reading frame 52)
- CDC14A (cell division cycle 14A)
- CDC20 (cell division cycle 20)
- CDC23 (cell division cycle 23)
- CDC26 (cell division cycle 26)
- CDC27 (cell division cycle 27)
- CDCA8 (cell division cycle associated 8)
- DNAJA1 (DnaJ heat shock protein family (Hsp40) member A1)
- EED (embryonic ectoderm development)
- GAS2L3 (growth arrest specific 2 like 3)
- HLA-DPA1 (major histocompatibility complex, class II, DP alpha 1)
- HLA-DPB1 (major histocompatibility complex, class II, DP beta 1)
- HLA-DQA1 (major histocompatibility complex, class II, DQ alpha 1)
- HLA-DQA2 (major histocompatibility complex, class II, DQ alpha 2)
- HLA-DQB1 (major histocompatibility complex, class II, DQ beta 1)
- HLA-DQB2 (major histocompatibility complex, class II, DQ beta 2)
- HLA-DRA (major histocompatibility complex, class II, DR alpha)
- HLA-DRB1 (major histocompatibility complex, class II, DR beta 1)
- HLA-DRB3 (major histocompatibility complex, class II, DR beta 3)
- HLA-DRB4 (major histocompatibility complex, class II, DR beta 4)
- HLA-DRB5 (major histocompatibility complex, class II, DR beta 5)
- HNF1A (HNF1 homeobox A)
- HNF4A (hepatocyte nuclear factor 4 alpha)
- INCENP (inner centromere protein)
- INSR (insulin receptor)
- KNSTRN (kinetochore localized astrin (SPAG5) binding protein)
- MAD1L1 (mitotic arrest deficient 1 like 1)
- MAD2L1 (mitotic arrest deficient 2 like 1)
- MAX (MYC associated transcriptional regulator X)
- MYC (MYC proto-oncogene, bHLH transcription factor)
- NUDT5 (nudix hydrolase 5)
- PLK1 (polo like kinase 1)
- PRC1 (protein regulator of cytokinesis 1)
- RAB6A (RAB6A, member RAS oncogene family)
- RAB6B (RAB6B, member RAS oncogene family)
- RCN1 (reticulocalbin 1)
- RNF2 (ring finger protein 2)
- TAF1 (TATA-box binding protein associated factor 1)
- TOR1AIP1 (torsin 1A interacting protein 1)
- TUBG1 (tubulin gamma 1)
- UBC (ubiquitin C)
- UBD (ubiquitin like modifier D)
- ZRANB2 (zinc finger RANBP2-type containing 2)
